Pathway: 3-Methylglutaconic Aciduria Type IV
Species: Mus musculus
Database: SMPDB, Enrichment Map gene sets
Identifier: SMP0000141
Note: members projected from human orthologs

Genes (28):
Abat, Acaa2, Acad8, Acadm, Acads, Acadsb, Acat1, Aldh2, Aldh6a1, Aox1, Auh, Bcat1, Bckdha, Bckdhb, Dbt, Dld, Echs1, Hibadh, Hibch, Hmgcl, Hmgcs2, Hsd17b10, Ivd, Mccc1, Mccc2,
Oxct1, Pcca, Pccb
